response to light stimulus
Sus scrofa, Gene Ontology annotations

Any process that results in a change in state or activity of a cell or an organism (in terms of movement, secretion, enzyme production, gene expression, etc.) as a result of a light stimulus, electromagnetic radiation of wavelengths classified as infrared, visible or ultraviolet light.

Identifier: GO:0009416
Parent terms: is a response to radiation
Child terms with annotated genes: visual behavior (9); response to UV (81); detection of light stimulus (22); response to blue light (2); response to light intensity (3); photoperiodism (20); photoresponse recovery (1); cellular response to light stimulus (57)
Aspect: biological process
Evidence codes: IEA electronic annotation

Genes annotated directly (3):
- CRY1 (cryptochrome circadian regulator 1): involved in, IEA
- CRY2 (cryptochrome circadian regulator 2): involved in, IEA
- RP1: involved in, IEA

Further genes annotated to more specific terms (134):
- ACTR5 (actin related protein 5)
- ALDH3A1 (aldehyde dehydrogenase 3 family member A1)
- APP (amyloid beta precursor protein)
- AQP1 (aquaporin 1)
- ATOH7 (atonal bHLH transcription factor 7)
- ATR (ATR serine/threonine kinase)
- AURKB (aurora kinase B)
- BAK1 (BCL2 antagonist/killer 1)
- BCL3 (BCL3 transcription coactivator)
- BHLHE40 (basic helix-loop-helix family member e40)
- BRSK1 (BR serine/threonine kinase 1)
- CABP4 (calcium binding protein 4)
- CABP5 (calcium binding protein 5)
- CACNA1F (calcium voltage-gated channel subunit alpha1 F)
- CACNA2D4 (calcium voltage-gated channel auxiliary subunit alpha2delta 4)
- CASP9 (caspase 9)
- CAT (catalase)
- CCAR2 (cell cycle and apoptosis regulator 2)
- CCDC66 (coiled-coil domain containing 66)
- CCND1 (cyclin D1)
- CDKN1A (cyclin dependent kinase inhibitor 1A)
- CDKN2D (cyclin dependent kinase inhibitor 2D)
- CEP250 (centrosomal protein 250)
- CHRD (chordin)
- CHRM1 (cholinergic receptor muscarinic 1)
- CHRNB2 (cholinergic receptor nicotinic beta 2 subunit)
- COPS9 (COP9 signalosome subunit 9)
- CPT1B (carnitine palmitoyltransferase 1B)
- CRTC1 (CREB regulated transcription coactivator 1)
- CUL4A (cullin 4A)
- CUL4B (cullin 4B)
- DCT (dopachrome tautomerase)
- DCUN1D3 (defective in cullin neddylation 1 domain containing 3)
- DDB2 (damage specific DNA binding protein 2)
- DEAF1 (DEAF1 transcription factor)
- DSG1 (desmoglein 1)
- DTL (denticleless E3 ubiquitin protein ligase homolog)
- EIF2S1 (eukaryotic translation initiation factor 2 subunit alpha)
- ELANE (elastase, neutrophil expressed)
- ERCC1 (ERCC excision repair 1, endonuclease non-catalytic subunit)
- ERCC4 (ERCC excision repair 4, endonuclease catalytic subunit)
- ERCC5 (ERCC excision repair 5, endonuclease)
- ERCC8 (ERCC excision repair 8, CSA ubiquitin ligase complex subunit)
- FBXL21 (F-box and leucine rich repeat protein 21)
- FBXL3 (F-box and leucine rich repeat protein 3)
- FOXB1 (forkhead box B1)
- GDF1 (growth differentiation factor 1)
- GNA11 (G protein subunit alpha 11)
- GNAQ (G protein subunit alpha q)
- GNAT1 (G protein subunit alpha transducin 1)
- GNAT3 (G protein subunit alpha transducin 3)
- GRM6 (glutamate metabotropic receptor 6)
- GUCA1B (guanylate cyclase activator 1B)
- H2AC25 (H2A clustered histone 25)
- HOXA1 (homeobox A1)
- HYAL1 (hyaluronidase 1)
- HYAL2 (hyaluronidase 2)
- ID2 (inhibitor of DNA binding 2)
- IL12A (interleukin 12A)
- IL12B (interleukin 12B)
- INO80 (INO80 complex ATPase subunit)
- LOC100518330 (serotonin N-acetyltransferase)
- MAP2K7 (mitogen-activated protein kinase kinase 7)
- MAP3K20 (mitogen-activated protein kinase kinase kinase 20)
- MAP3K4 (mitogen-activated protein kinase kinase kinase 4)
- MAPK13 (mitogen-activated protein kinase 13)
- MAPK14 (mitogen-activated protein kinase 14)
- MC1R (melanocortin 1 receptor)
- MEN1 (menin 1)
- METTL3 (methyltransferase 3, N6-adenosine-methyltransferase complex catalytic subunit)
- MMP1 (matrix metallopeptidase 1)
- MMP2 (matrix metallopeptidase 2)
- MMP3 (matrix metallopeptidase 3)
- MMP9 (matrix metallopeptidase 9)
- MYC (MYC proto-oncogene, bHLH transcription factor)
- N4BP1 (NEDD4 binding protein 1)
- NEDD4 (NEDD4 E3 ubiquitin protein ligase)
- NETO1 (neuropilin and tolloid like 1)
- NPM1 (nucleophosmin 1)
- OPN1LW (opsin 1, long wave sensitive)
- OPN1SW (opsin 1, short wave sensitive)
- OPN5 (opsin 5)
- PARP1 (poly(ADP-ribose) polymerase 1)
- PDE6B (phosphodiesterase 6B)
- PDE6C (phosphodiesterase 6C)
- PER1 (period circadian regulator 1)
- PER2 (period circadian regulator 2)
- PER3 (period circadian regulator 3)
- PLN (phospholamban)
- PML (PML nuclear body scaffold)
- POLD3 (DNA polymerase delta 3, accessory subunit)
- POLH (DNA polymerase eta)
- POLK (DNA polymerase kappa)
- PPID (peptidylprolyl isomerase D)
- PPP1CB (protein phosphatase 1 catalytic subunit beta)
- PPP1CC (protein phosphatase 1 catalytic subunit gamma)
- PRKAA1 (protein kinase AMP-activated catalytic subunit alpha 1)
- RBM4B (RNA binding motif protein 4B)
- RBX1 (ring-box 1)
- RELA (RELA proto-oncogene, NF-kB subunit)
- RGR (retinal G protein coupled receptor)
- RGS9BP (regulator of G protein signaling 9 binding protein)
- RHBDD1 (rhomboid domain containing 1)
- RHNO1 (RAD9-HUS1-RAD1 interacting nuclear orphan 1)
- RHO (rhodopsin)
- RPE65 (retinoid isomerohydrolase RPE65)
- RPL26 (ribosomal protein L26)
- RRH (retinal pigment epithelium-derived rhodopsin homolog)
- SCN11A (sodium voltage-gated channel alpha subunit 11)
- SDE2 (SDE2 telomere maintenance homolog)
- SIK1 (salt inducible kinase 1)
- SIRT6 (sirtuin 6)
- SLC24A4 (solute carrier family 24 member 4)
- SMPD1 (sphingomyelin phosphodiesterase 1)
- SPRTN (SprT-like N-terminal domain)
- STK11 (serine/threonine kinase 11)
- TAFA2 (TAFA chemokine like family member 2)
- TIMP1 (TIMP metallopeptidase inhibitor 1)
- TMEM161A (transmembrane protein 161A)
- TP53 (tumor protein p53)
- TP53I13 (tumor protein p53 inducible protein 13)
- TRIM32 (tripartite motif containing 32)
- TRPM1 (transient receptor potential cation channel subfamily M member 1)
- TULP1 (TUB like protein 1)
- UBE2A (ubiquitin conjugating enzyme E2 A)
- UBE4B (ubiquitination factor E4B)
- USP1 (ubiquitin specific peptidase 1)
- USP2 (ubiquitin specific peptidase 2)
- UVSSA (UV stimulated scaffold protein A)
- WRN (WRN RecQ like helicase)
- XPA (XPA, DNA damage recognition and repair factor)
- XPC (XPC complex subunit, DNA damage recognition and repair factor)
- ZBTB1 (zinc finger and BTB domain containing 1)
- ZRANB3 (zinc finger RANBP2-type containing 3)
